Relations of Homo sapiens CDK17 in curated interaction databases, through Pathway Commons

CDK17 interacts with ACACA (IntAct/BioGRID) [PMID 32707033]; ACACB (IntAct/BioGRID) [PMID 32707033]; APP (BioGRID) [PMID 21244100, 21832049]; BAG3 (BioGRID) [PMID 23824909]; BICDL2 (IntAct/BioGRID) [PMID 32296183]; C12orf43 (IntAct/BioGRID) [PMID 26186194, 28514442]; CABLES1 (HPRD) [PMID 11527406]; CCNB2 (BioGRID) [PMID 33961781]; CCNYL1 (IntAct/BioGRID) [PMID 32707033]; CDK1 (IntAct/BioGRID) [PMID 26186194, 28514442, 33961781]; CDK14 (IntAct/BioGRID) [PMID 26186194, 28514442, 33961781]; CDK16 (IntAct/BioGRID) [PMID 26186194, 28514442, 33961781]; CDK18 (BioGRID) [PMID 33961781]; CDKN1B (BioGRID) [PMID 33961781]; CDKN2B (IntAct/BioGRID) [PMID 32296183]; DCAF7 (IntAct/BioGRID) [PMID 27173435]; DHPS (IntAct/BioGRID) [PMID 26186194, 28514442]; DPY30 (IntAct/BioGRID) [PMID 32296183]; EGLN3 (BioGRID) [PMID 26972000]; EPHA2 (IntAct/BioGRID) [PMID 21988832]; FEM1A (IntAct/BioGRID) [PMID 26186194, 28514442, 33961781]; GAPDH (IntAct/BioGRID) [PMID 23602568]; HDGFL3 (IntAct/BioGRID) [PMID 28514442]; HEXIM1 (BioGRID) [PMID 29845934]; KCNE3 (BioGRID) [PMID 33961781].
CDK17 interacts with KRAS (BioGRID) [PMID 34079125]; LARP7 (BioGRID) [PMID 29845934]; MANSC1 (IntAct/BioGRID) [PMID 28514442, 33961781]; MMS19 (BioGRID) [PMID 22678362]; NOP10 (IntAct/BioGRID) [PMID 23602568]; PCCB (IntAct/BioGRID) [PMID 32707033]; PCDHA8 (BioGRID) [PMID 33961781]; PFDN2 (IntAct/BioGRID) [PMID 28514442, 33961781]; PNMA2 (BioGRID) [PMID 33961781]; PPP2CB (IntAct/BioGRID) [PMID 23602568]; PPP2R2A (IntAct/BioGRID) [PMID 23602568]; PPP2R3A (IntAct/BioGRID) [PMID 26186194, 28514442]; PPP2R5A (BioGRID) [PMID 33961781]; PPP2R5E (IntAct/BioGRID) [PMID 26186194, 28514442, 32707033]; PRKACA (BioGRID) [PMID 33957083]; PRKACG (IntAct/BioGRID) [PMID 21988832]; PTBP3 (IntAct) [PMID 22575643]; PTMA (IntAct/BioGRID) [PMID 23602568]; S100A2 (BioGRID) [PMID 33961781]; S100B (BioGRID) [PMID 33961781]; S100P (BioGRID) [PMID 33961781]; SFN (IntAct) [PMID 36931259]; SUGP1 (IntAct/BioGRID) [PMID 26186194, 28514442]; TDRD7 (IntAct/BioGRID/HPRD) [PMID 10727952, 11527406, 14603251, 26186194, 28514442]; TGFBR1 (BIND/HPRD) [PMID 15761153].
CDK17 interacts with TMEM74 (BioGRID) [PMID 33961781]; TRIM25 (BioGRID) [PMID 29117863]; TRIM67 (BioGRID) [PMID 36215168]; TUBGCP3 (BioGRID) [PMID 23443559]; UBC (BioGRID) [PMID 28190767]; UNC45A (IntAct/BioGRID) [PMID 28514442, 33961781]; XPO1 (BioGRID) [PMID 26673895]; YWHAB (IntAct/BioGRID) [PMID 24255178, 28514442, 33961781, 35271311, 36931259]; YWHAE (IntAct/BioGRID) [PMID 35271311, 36931259]; YWHAG (IntAct/BioGRID/HPRD) [PMID 15324660, 17353931, 28514442, 33961781, 35271311, 36931259]; YWHAH (IntAct/BioGRID) [PMID 28514442, 33961781, 35271311, 36931259]; YWHAQ (IntAct/BioGRID) [PMID 15161933, 28514442, 33961781, 36931259]; YWHAZ (IntAct/BioGRID/HPRD) [PMID 15161933, 28514442, 33961781, 35271311, 36931259].